Gene set: PRKAR1B
Species: Homo sapiens
Database: Harmonizome dataset Pathway Commons Protein-Protein Interactions
Description: protein kinase, cAMP-dependent, regulatory, type I, beta. Cyclic AMP-dependent protein kinase A (PKA) is an essential enzyme in the signaling pathway of the second messenger cAMP. Through phosphorylation of target proteins, PKA controls many biochemical events in the cell including regulation of metabolism, ion transport, and gene transcription. The PKA holoenzyme is composed of 2 regulatory and 2 catalytic subunits and dissociates from the regulatory subunits upon binding of cAMP.[supplied by OMIM, Jun 2009] (NCBI Entrez Gene Database, 5575)
Link: http://www.ncbi.nlm.nih.gov/gene/5575
Set type: interacting protein
Association: protein-protein associations from low-throughput or high-throughput protein-protein interaction data
Measurement: association by data aggregation

Genes (429):
ABCA1 ABCA9 ABCB1 ABRA ACACA ACACB ACTB ACTC1 ADAMTS20 ADCY1 ADCY10 ADCY2 ADCY3 ADCY4 ADCY5 ADCY6 ADCY7 ADCY8 ADCY9 ADNP AGK AGPAT1 AHNAK AHNAK2 AIFM2
AJAP1 AKAP1 AKAP11 AKAP19 AKAP5 AKAP7 AKAP9 ALB ALPK3 ANLN AP4B1 ARFGAP1 ARG1 ARID4B ARID5B ATM ATP5F1C ATP5PO ATP6V1D BAHCC1 BICRA BPTF BRD10 BRWD1 BUB1
C4A CACNA1A CACNA1B CACNA1E CACNA1G CACNB1 CALCOCO2 CALD1 CALM1 CALU CAVIN3 CBFB CCM2L CCT2 CCT3 CCT8 CDC26 CDC42EP1 CDK5RAP2 CDV3 CENPV CEP170 CEP55 CFAP91 CFL1
CHAF1B CKAP4 CLEC11A CLSTN1 CMBL CNOT11 CNOT4 CNTN5 CPOX CPSF2 CREB3L1 CREB3L2 CREB3L3 CREB3L4 CREB5 CROCC CSF1 CSMD2 CTBP1 CTR9 CUL3 CYBA CYP2U1 DACT1 DCAF7
DDX24 DDX47 DDX51 DENND3 DENND6B DHX58 DIP2B DIRAS2 DNAH8 DNAJB12 DPM1 DUS3L DUSP15 DYNC1LI1 DYNLL1 DYNLRB1 DYRK1A EEF1A1 EEF2K EGFR EHHADH ELFN1 EP400 EPC1 ERBIN
ERP44 ETV3 ETV6 EXOSC1 FAF2 FAM117B FAM120A FANCM FASN FASTKD1 FERMT3 FLNA FN1 FOSL2 FOXC2 FRMD6 FRMPD4 FUS FZD10 FZR1 GABRR1 GAPDH GCDH GEMIN5 GFPT1
GLI1 GLI3 GNAI1 GNAI2 GNAI3 GNAL GNAS GNAZ GPR158 GPR161 GSK3B GTF3C4 H1-1 H2AC4 H2AZ1 H2BC14 H3-3A HADH HADHB HCFC2 HIRA HK1 HNRNPC HNRNPR HNRNPU
HNRNPUL1 HOXA10 HOXB5 HSD17B4 HSP90AA1 HSP90AB1 HSPA1B HSPA1L HSPA6 HSPA8 HSPB1 HSPD1 IFT122 IFT140 IGF2BP2 IL16 IL1B ILF3 IMMT INSM1 IQGAP1 ITGA4 ITGAL ITGB1 JUN
KALRN KANK2 KARS1 KCNG3 KIAA0319 KIF12 KIF20B KLF10 KMT2A LBX2 LCN12 LDHA LDHB LGALS1 LGALS7B LIMS1 LOX LRP1B LUZP1 MAGEB10 MAGI1 MAP1A MAP2 MAP3K1 MAP3K5
MAP3K7 MAP7D1 MAPRE1 MAST4 MATN4 MAX MCF2L2 MCM4 MCTP2 MED12L MFHAS1 MIB1 MIDEAS MRGBP MRPL14 MRTFA MTRF1 MUC3A MUC5AC MYC MYH9 MYO18A MYO1D NAIP NAV3
NCOR1 NCOR2 NFIL3 NME2 NOMO2 NPC1L1 NPR1 NPTX2 NRDC NUP98 NXPE4 OBSCN OPHN1 OTUD4 PADI2 PALD1 PALM2AKAP2 PCBP2 PDE4DIP PDHA2 PDLIM4 PDS5B PFDN2 PGD PHF20
PHF6 PITX2 PKM PLA2G4A PLEKHH1 PLOD2 PML POLG POLR3A POP4 PPA2 PPIP5K2 PPP1R9A PPP2R3B PRDX1 PREX2 PRG4 PRKACA PRKACB PRKACG PRKAR1A PRKAR2A PRKAR2B PRKCB PRKG1
PRR11 PRRC2A PSMA3 PSMC1 PSMD2 PTBP1 PTGR3 PXN PYCR2 QPCTL RAB11FIP5 RAD50 RAG1 RALGAPA1 RBFA RBFOX2 RBM10 RBM39 RFX7 RIMS2 RPL13 RPL18 RPL26L1 RPL4 RPP30
RPRD2 RPS16 RPS18 RPS2 RPS21 RPS27L RPS3 RRM1 RRP1B RTCB RUNX1 RUNX2 SACS SAMD9L SBNO2 SDF4 SDHA SEC11C SERPINH1 SETX SGO2 SH3RF1 SHANK2 SHE SIPA1L3
SLC25A10 SMAD3 SMAD4 SMARCA5 SMC6 SMTN SMYD4 SNRPD2 SNRPF SNX19 SPATA31H1 SQOR ST6GALNAC6 SUCLG1 SUCLG2 SUFU SYNCRIP SYNE1 TAF2 TBL2 TDG TENM2 TEX2 THG1L TMEM131L
TMPRSS11A TNFRSF18 TNPO1 TNR TNS2 TPH1 TPP1 TRABD2A TRAK1 TRAP1 TRPM1 TRRAP TTC21B TUBA4A TUBB TUBB3 TUBB4B TUBB6 TUBB8 TUFM TULP3 TXN UBA1 UBA52 UBC
UBE2I UBTF UQCRFS1 USP10 USP36 USP48 VAPA VAPB WDFY3 WDR19 WDR35 WIPF1 WNK1 WRN XKRX XYLT1 YAF2 ZBTB18 ZBTB40 ZC3H18 ZC3H7B ZFHX3 ZNF106 ZNF354B ZNF541
ZNF586 ZNF703 ZNF740 ZZEF1
